microRNA set: Cd27
Species: Mus musculus
Database: miEAA, NPInter mature

microRNAs (19):
mmu-miR-6361 mmu-miR-693-3p mmu-miR-149-5p mmu-miR-3085-3p mmu-miR-214-3p mmu-miR-188-3p mmu-miR-6382 mmu-miR-5124b mmu-miR-186-5p mmu-miR-24-3p mmu-miR-6413 mmu-miR-3064-5p mmu-miR-6410 mmu-miR-669e-5p mmu-miR-377-3p mmu-miR-6369 mmu-miR-342-3p mmu-miR-669o-5p mmu-miR-382-3p
